protein autoprocessing
Gallus gallus, Gene Ontology annotations

Processing which a protein carries out itself. This involves actions such as the autolytic removal of residues to generate the mature form of the protein.

Identifier: GO:0016540
Parent terms: is a protein processing
Aspect: biological process
Evidence codes: IBA biological aspect of ancestor; IEA electronic annotation; ISS sequence or structural similarity

Genes annotated directly (5):
- CASP6 (caspase 6): involved in, ISS; IEA
- CTSL2 (cathepsin L2): involved in, ISS
- IHH (indian hedgehog): involved in, IEA; ISS
- MYRF (myelin regulatory factor): involved in, IEA; IBA
- MYRFL (myelin regulatory factor like): involved in, IEA; IBA

Genes annotated directly: involved in, IEA (10):
- PISD (phosphatidylserine decarboxylase)
- DHH (desert hedgehog)
- LRRC27 (leucine rich repeat containing 27)
- OMA1 (OMA1 zinc metallopeptidase)
- A0A8V0YWF9
- SHH (sonic hedgehog)
- SPRTN (SprT-like N-terminal domain)
- AFG3L2 (AFG3 like matrix AAA peptidase subunit 2)
- LOC101751669 (hemojuvelin-like)
- PCSK9 (proprotein convertase subtilisin/kexin type 9)
